Organism: Homo sapiens
Source: Gene Ontology annotations
Aspect: biological process
Evidence codes: IDA direct assay; IEA electronic annotation

Genes annotated directly (8):
- KAT7 (lysine acetyltransferase 7): involved in, IDA (regulates DNA replication origin binding) PMID:21856198
- MAP2K3 (mitogen-activated protein kinase kinase 3): involved in, IDA PMID:8622669; IEA
- MAP2K6 (mitogen-activated protein kinase kinase 6): involved in, IDA PMID:35857590; IEA
- MAP2K7 (mitogen-activated protein kinase kinase 7): involved in, IEA
- MAP3K20 (mitogen-activated protein kinase kinase kinase 20): involved in, IDA PMID:35857590; IDA (part of cellular response to UV-B) PMID:35857590
- MAPK11 (mitogen-activated protein kinase 11): involved in, IDA (part of cellular response to UV-B) PMID:35857590
- MAPK14 (mitogen-activated protein kinase 14): involved in, IDA (part of cellular response to UV-B) PMID:35857590
- USP25 (ubiquitin specific peptidase 25): involved in, IEA

Further genes annotated to more specific terms (11):
- MAP3K7 (mitogen-activated protein kinase kinase kinase 7)
- CRYAB (crystallin alpha B)
- CCM2 (CCM2 scaffold protein)
- MAP3K13 (mitogen-activated protein kinase kinase kinase 13)
- MAPK1 (mitogen-activated protein kinase 1)
- MAP3K5 (mitogen-activated protein kinase kinase kinase 5)
- IKBKB (inhibitor of nuclear factor kappa B kinase subunit beta)
- MAPK8 (mitogen-activated protein kinase 8)
- MAPK13 (mitogen-activated protein kinase 13)
- MAPK3 (mitogen-activated protein kinase 3)
- TAOK2 (TAO kinase 2)

GO term: stress-activated protein kinase signaling cascade
The series of molecular signals in which a stress-activated protein kinase (SAPK) cascade relays a signal.
Identifier: GO:0031098
Synonyms: SAPK signaling pathway; SAPK signalling pathway; stress-activated protein kinase signaling pathway; stress-activated protein kinase signalling pathway
Parent terms: is a cellular response to stress; is a intracellular signal transduction
Child terms with annotated genes: stress-activated MAPK cascade (16)
